Paraventricular nucleus of the thalamus
Mus musculus (genes given as human orthologs), Harmonizome dataset Allen Brain Atlas Adult Mouse Brain Tissue Gene Expression Profiles

Set type: tissue
Association: gene-tissue associations by differential expression of gene across tissues
Measurement: gene expression by in situ hybridization

High expression (647):
FANCI, ADGRD1, PMVK, ATOSB, SNX31, TLN2, MCUB, FAM20A, GSTK1, CRB1, IBSP, IZUMO3, TSPAN4, CHST10, CYTH2, FHOD3, CA9, FUT7, EXOC1, GALNT2, POR, KIF9, CHRNA9, TOX, MAN2B2,
GSTM2, KRIT1, NPR1, NECAB1, CNTN4, CCR10, INSRR, CTNNBIP1, RFLNB, VAV2, DDAH1, C17orf75, EPHA1, OPRM1, TOX3, AKR7A2, GBX2, MUSK, LAMC3, EPB41L4A, SNX33, AP2A2, CNMD, CENPI, MON1B,
PIWIL4, ZMYM6, AMIGO2, SNX29, CACNA1G, CFAP43, POLK, TMEM150C, WDR4, MVD, CFAP95, RSBN1L, CFAP126, SERPINB4, LEFTY2, GPC1, FZD7, SUCO, CTNNB1, LRRC3B, OXR1, GPR151, CDHR4, UNC80, L1CAM,
OXSR1, OR2AG1, ID4, HSD17B14, NEK7, CNTNAP3, KRT71, REST, SPMIP10, DYNC1LI1, DCTN1, PALM2AKAP2, METTL27, WFIKKN2, EPGN, RREB1, GPR153, SLC17A6, FAM185A, SNAPC3, GTF2IRD1, MIMS2, PIK3CB, NWD2, PPIL6,
EPB41L4B, TMEM150A, GRIN2D, PTP4A3, SNX10, ZNF706, PRKCQ, HRH3, POSTN, ARHGEF40, TEX10, LRFN5, ACSL3, TIMP3, USP18, MAP3K6, JADE3, DENND1B, IDH2, MGAT4A, AXIN2, CACNB2, RAB3C, INPP5A, CHRNA3,
NECAB3, MAPT, MAPK8, TTC29, ZCCHC18, CFAP157, CALB2, FAM151B, C4orf50, SUB1, KREMEN1, NUDT2, DNAH12, ATP11A, IL15RA, PNP, HPSE2, ODF1, EID1, CCDC177, HJV, KLHDC8B, MORN4, INSL6, SLC39A12,
ODAD2, DENND1A, AGFG1, MAOB, CFAP70, HUS1B, RCN1, C1orf54, CHRNB2, FLNB, MICOS13, GCKR, FASN, THBS2, NPY2R, ATF5, SLC29A1, STOML3, UQCC2, CFAP54, BTNL9, NID2, TEKT1, NDST1, SNTB1,
NTNG1, ERO1B, KLK14, SMIM5, DIXDC1, ENKUR, ARMC3, KCNMB1, ZNF384, NPB, LAMA5, ILK, MIF4GD, TM4SF20, INTS3, PARP4, HACL2, GRM2, CFAP161, COL12A1, TMEM107, TNFSF8, ZNF423, TMEM87B, SPATA18,
PLCE1, SLC51B, C2CD5, DALRD3, CLYBL, MYD88, HOATZ, CREG1, ZFX, SHC1, ZBBX, CLEC18B, ARVCF, DNAI4, MICAL3, P2RY1, IL4R, RIPOR2, GLI2, TAF1, NXPH1, CACNA1B, RGS11, TP53I13, GPR4,
CEP112, HERPUD1, VWA3B, CD72, CCDC57, MIA, RNFT1, SCN3A, C5, AGL, VRK1, DNAH6, INPP4B, NEK1, LOC100652824, EEF2KMT, ZMAT4, DPP7, IRX4, STX5, CYLD, DNAAF3, SLC6A7, DRC11, DNALI1,
NLRC5, MMGT1, ZAP70, HDX, ENTPD5, SLC2A13, PCDHA3, MTNAP1, DKK2, PPP1R3D, RASL11A, PGGT1B, AKNA, VWA3A, PCDHGB7, MZF1, GDPD2, NRN1, USP4, GSS, STX3, NTRK1, CACNG4, CFAP141, CAPN10,
CPSF1, C10orf53, SLC5A9, SYN2, ANKUB1, KCTD6, KCTD8, PUS10, CDAN1, BCL2A1, LYPD6, GBX1, PRSS36, ZC3H12C, TMEM236, ADGRA1, DLC1, ADGRF4, TRAPPC14, SLITRK6, UBAP2, GRK1, DSG2, DPYSL5, MRRF,
PAXX, FAM161A, ANO1, OCSTAMP, DMXL1, SAXO4, MRPS28, UBXN10, EFHC1, MORF4L1, SPAG8, RETREG1, DPYD, MAOA, LRTM2, HYOU1, STARD6, UMODL1, TMOD3, ZNF565, TM4SF1, EML3, PATL2, ZNF474, ANAPC7,
TRAIP, KPNA2, GSTO1, XKR9, GCK, TCF7L2, ENDOU, RNF215, CASD1, TTC5, DYNLT4, ZDHHC17, PRKCH, TBK1, SGIP1, ROBO1, MNMIP1, CDH2, AK7, VWC2, WDFY1, SPA17, ITGB2, ANKRD39, PRR23A,
NUP210, DNHD1, DYNLRB2, PROX1, ZNF205, ACOX1, TMEM67, FHAD1, GPX5, HMCN1, CSRP2, KCNJ12, GGNBP2, GSTO2, LUC7L2, LRRC36, EPS8L2, PGLYRP3, HEXD, TOB1, PGK2, CTSC, BRD7, APIP, SYT10,
EPHA3, TTLL6, C2orf81, PRRC2B, KLKB1, FOXJ1, EOMES, NUP214, SCRN1, C12orf60, CHKA, RDH11, SH3GLB2, CCER1, TDRD1, GPRIN2, BDH2, MUC15, RPL22, PEA15, GUSB, IGFBP7, DNAJC6, ASCL1, TMEM212,
GJD4, SERPINF2, HOOK1, EXOC3L4, TULP3, TSNAXIP1, DOP1A, SPTLC2, LARGE2, PRDX4, SNX24, FLRT1, TSKU, FIGN, SCUBE3, ALPK1, IFNE, THSD7B, MC3R, ATP10A, S1PR3, GALR1, LSAMP, RAC3, PIDD1,
RING1, CFAP206, NOTCH4, LRRC55, CFAP65, MMUT, ACSM2A, CFAP44, TEX9, PHKA2, CDADC1, CYC1, ARHGEF5, ZFHX3, PABPN1, DNAH5, PTPN4, RGCC, RDH5, SIAH1, SLC7A8, IQUB, MTHFR, ZNF780A, C20orf96,
SLC7A11, PRKAR2A, NDP, PCDHGB6, LTBP1, ECT2, SPX, ELMO3, GSX1, NOS2, LZTS1, CGREF1, GRID2IP, FMO2, UNC45A, ZSCAN26, MAD2L1BP, GALK2, ADAM29, DNAH2, MITF, PTPN3, CABCOCO1, BCLAF1, PCSK2,
PDP1, SYT7, PKIB, DZIP3, KCNC2, FERMT3, MRPL49, CD63, ABCC5, PPP1R1A, LRRC46, LGALS3BP, SRP72, FAM216B, RINT1, SOX2, CPNE7, EXOC3, LRP1B, CASP2, BMS1, FAM53C, ZFAND6, NFKB2, SAV1,
RHOBTB2, PCDHA10, GTF2A1, RASSF9, ATR, SRPX2, TMEM190, IRAG1, PACRG, SHOX2, SLC23A2, XIRP1, CHRNB3, UGT3A1, GPAT2, MTHFS, ZFP57, TAP1, SHISAL1, STK33, PARD6G, TMEM164, CNTRL, MYO7A, DNAL1,
AVPI1, NEIL1, FADS1, TMEM176B, RAB3B, FZR1, PDLIM4, TMEM131, PQBP1, UBE2E3, HAUS1, TTC19, OLFM1, PAPPA2, SERPINI2, HOOK2, SLC10A5, SH3BP4, INMT, KLHDC7A, MSGN1, KMT2B, KCNA4, HDGFL2, FAAP100,
FLT3LG, TBCK, CCDC60, SPMAP1, TGFB2, CBLN4, ANKRD52, HDAC9, CEMIP2, WDR91, FANCL, DNAH9, FAH, CYB5B, METTL8, CERT1, AMOTL1, RARRES2, PPARGC1B, SPG21, CDC42BPG, UBA2, HTR2C, UFL1, MAP3K8,
BPIFB4, CCDC134, LEF1, SLC16A5, MYNN, ARHGEF15, BLOC1S2, PBDC1, OSBPL5, GRIK2, HACD4, JUP, SPAG7, INHBE, DOCK7, ZSWIM8, MBD2, TRPV4, GABBR2, AJUBA, NCALD, SAMD14, CCDC136, TLK2, GPR179,
KANSL1, WRNIP1, PCDHA11, ZMYM4, SPAG16, RGMA, CLTC, C22orf23, SIM2, ADAM21, DYDC2, TEKT4, STUM, ANKRD6, ZNF804A, CLMN, HECTD4, SULF1, QPCTL, NECAB2, PCED1B, CNN2, SLC1A5, GSTM3, XPO1,
NCK2, TRPV2, IGFBP5, KRT18, GLB1L2, PSMA5, PAMR1, AP1S3, SDK2, PUDP, SLC22A16, NEK6, SDC2, EHMT2, RTN1, APOLD1, MXD1, CDK14, C3, TUBGCP5, GRB14, HNRNPH3

Low expression (552):
YIPF7, SLCO2B1, BCL7B, FANCA, SMPX, C1orf56, NDUFA8, LYSMD2, SPATA21, ZBTB18, KRT7, NPAS3, OR4B1, WDR18, HEATR5A, TFEC, PXK, IGHMBP2, DDX4, CIMAP2, ASGR1, ZNF24, TGM5, ADCY3, MTF1,
IPMK, LSM4, NRAP, CYTH4, JAML, RAX, CIDEC, SSBP2, TASL, MAPK14, NNMT, SPMIP5, CAMK2G, SMARCC1, UBA1, ADRB2, DEF6, CCR1, PRELID3A, AGTR1, MSRB2, AUNIP, DMGDH, FABP4, FBXO2,
SAMD15, NCK1, RUNDC1, ARPP19, ADRA1A, TSLIG3A, MMP19, FAAP24, WDR73, HOXC5, MST1R, GDF7, IGSF3, ING4, PXN, DACT2, RORC, SIGMAR1, CSRNP2, SPATA19, SHROOM2, DELE1, UBASH3B, MS4A5, NCCRP1,
DPF2, NFKBIZ, PTGER3, MPPE1, ACKR1, FUT1, SMIM19, PNKD, MICU1, DOK4, ESRP2, MFSD2B, ROMO1, ITPRIP, IGF2BP3, TNFRSF12A, ZC3HC1, FHL2, SPMIP9, SOCS5, PSMD10, SLC7A14, NUFIP2, INTS7, KCNV1,
ANKLE2, CCPG1, FCRL1, SLC45A3, YJU2B, MTHFD2, XK, C8A, FAM168B, FBXL7, PCP2, TNFAIP3, DIO3, TRNAU1AP, ITPRID1, EFNA3, ADA, UGP2, EFR3A, FOXRED2, OR51F2, LIPI, PKIG, PLCZ1, PPP1R7,
PPHLN1, C8orf82, YRDC, INSM2, PHTF1, NR4A2, CCKBR, ATP2B2, C2orf80, BEST2, ATP2A3, TMEM218, EXD1, NUMA1, CCNB2, HAPLN1, SLC9A5, RBM46, TIGD5, PTGIR, EGLN2, KIFC1, ANO9, TRAPPC1, CCDC33,
DHH, GARIN1B, LGALS4, TMC5, UBE2V1, DCUN1D3, MFSD6L, ANXA10, KCNC4, WASHC1, ABCA8, SPICE1, SLC16A8, RNF207, UBE2E2, CASP14, C17orf67, COL4A2, TMEM178A, SLC16A14, FAT4, TMEM140, POMT1, TEN1, FILIP1L,
SVIP, CRHR1, ROBO2, NR4A1, SOAT2, FAF1, ILF2, PI15, ABHD11, MFAP5, ADAT1, ELMOD1, GHSR, HMOX2, TMEM52B, SLC28A2, SHISA5, DMWD, SLC19A2, CLIP4, POLI, GNAZ, TAOK3, ACTA1, CMKLR1,
TCF23, ATP6V1B1, HSPB2, GSTA3, KCNS3, SGCA, PDZK1IP1, C1QBP, DFFA, CEP164, HTR3B, LENEP, MOB1B, GAD1, CFL1, GALNT11, LRRC8E, PFKFB3, IAPP, TNNT3, PRR14L, NUP210L, RPTN, PRSS22, KRT80,
IRAK1, CSRNP1, ZFAT, CCN3, BOLL, YPEL5, RNF170, SHKBP1, KCNA10, LXN, HSPA14, AGMAT, GRIPAP1, SYCN, STN1, LRRN4CL, NUDT9, C8orf33, INTS6L, TMEM135, CD22, RNF222, POMK, HPCA, LEFTY1,
FBXW5, KLHL31, TIMM50, SERPINA9, SKIC3, AP5Z1, HORMAD2, TAF12, GCGR, PTPMT1, WDR70, DSE, STX1B, CCDC12, HSD17B1, NAA10, MSTN, TAX1BP1, NAPRT, ZNF362, VPS37B, TOMM70, PHOSPHO1, TSSK1B, TIPE2,
WDR41, MANEA, CCDC8, CARNS1, HES6, SHMT2, HNF1B, EXOSC1, KRT4, ST6GALNAC6, UNC5A, EVC2, SIAH3, DKKL1, SAMD4B, MCEMP1, SLC27A2, LAMP5, TOMM40, ZNF583, SYTL5, CCKAR, RNF40, DCAF17, ZIK1,
MAIP1, DHX34, DPPA5, BBLN, CRY1, STUB1, FAM78A, TRIB2, DEPP1, CHST15, SDCBP, SMCR8, AQP9, FOXD3, PLLP, L2HGDH, MAPRE1, LOC100505478, OR51D1, COX16, LYSMD1, TRIM54, TMEM65, ROR2, BORCS6,
ACR, SERPINA3, HYAL2, CSTPP1, MIOS, HOXD1, RNF157, KCNAB3, ARFRP1, MSH5, SSTR3, TAMM41, CPN2, TSSC4, TTC9B, MAT1A, SPMIP3, NPTX1, BOLA3, PRSS41, RASL12, ITGB6, TXNL4A, TRIM7, CCDC9B,
HTRA1, GMPPB, TTC23, FGF20, APLNR, TMEM101, SAA1, SLC35B2, HEMK2, SLC9A8, DVL2, SLC4A10, STBD1, ENTPD7, PGM5, SOX6, UMOD, PPP1R14B, SYNE4, PARP16, STK35, NEK2, SIPA1L1, ARPC2, MTBP,
MLEC, EI24, MUC6, WDR72, MCM5, COL19A1, NUBP1, L3MBTL4, ACTR3, PIK3R1, NMRK1, MPO, CHAD, OTUD6B, MS4A1, CSNK1D, OMD, ELOC, MELK, HLCS, DNAJB4, CRBN, DPYSL4, SLC39A8, PINX1,
ACTL7A, PADI3, LAMB3, GPR21, GLRA4, PSMD7, TBP, ZCWPW1, DNAJB14, SLA2, FBXO46, TMEM11, C5AR2, ARF4, ZNF638, NDRG3, SRGAP3, FAM47A, LDLRAP1, CD3E, PPA1, LIFR, NOL8, SYAP1, FOXP3,
RNASE10, CAMP, SLITRK5, RYK, MYADML2, FKBP8, PIN4, ANKAR, CCDC63, SEC31B, B4GALT2, HTRA4, TRAPPC2, SERINC4, PLEKHA1, HEYL, SF3B3, CNDP2, CDKN2A, RPS13, ADAMTS14, SHB, FAABTP, LCK, SLC6A15,
COL6A1, APOA2, TAS1R2, TRMT10A, COQ5, MFSD8, DNAJC16, KLHL27, ACTC1, TGM1, APOB, SPNS2, GSE1, TXK, NSL1, TRA2A, CPLX1, ASB12, CYB561A3, USP1, MRPL53, CBY2, KIT, CYTL1, RYR2,
CHRNA7, EDN3, PVALB, UNC13C, SLC36A1, ADCY2, PCK2, CREM, HMG20B, CENPQ, CELA2A, EMID1, MDGA2, GABRP, RRP36, CHRAC1, RBM38, SCAMP2, GNB5, LNX1, GLIS2, PLEKHO1, APAF1, DEPDC1, CDK6,
MYPN, EGLN3, PLK1, C2CD3, NQO2, MYLK4, AFDN, LSM2, PAPOLA, CHRM4, ABHD16A, NDUFV2, KCNV2, PCDHB3, CAD, ZNF8, C10orf71, NEUROD2, RCAN1, COL14A1, SFTPD, CABP7, DNAJC12, SIGLEC9, OSBPL6,
IFNG, SARM1, CD8A, H1-3, GOLGA4, TBX15, SNRPB2, MOB3C, GPR141, DHX38, TMEM59L, PWWP3B, GDI2, ZNF691, RTN2, OLFML2B, AGK, MYB, G2E3, OAZ2, POC5, C16orf86, GJA3, SAP30L, LCN8,
MRPS35, THAP12
